# urea cycle

Organism: Saccharomyces cerevisiae
Source: YeastCyc, ConsensusPathDB

Genes (6):
ARG1 ARG3 ARG4 CAR1 CPA1 CPA2
